optic cup formation involved in camera-type eye development (GO:0003408)
Homo sapiens, miEAA, GO Annotations indirect mature

microRNAs (63):
- hsa-let-7c-3p
- hsa-miR-1207-5p
- hsa-miR-1252-3p
- hsa-miR-1277-5p
- hsa-miR-154-3p
- hsa-miR-154-5p
- hsa-miR-155-5p
- hsa-miR-16-5p
- hsa-miR-181a-5p
- hsa-miR-183-3p
- hsa-miR-186-5p
- hsa-miR-190a-3p
- hsa-miR-200a-5p
- hsa-miR-200b-3p
- hsa-miR-200b-5p
- hsa-miR-200c-3p
- hsa-miR-21-5p
- hsa-miR-218-5p
- hsa-miR-26a-5p
- hsa-miR-26b-5p
- hsa-miR-30a-5p
- hsa-miR-3123
- hsa-miR-3151-5p
- hsa-miR-33a-3p
- hsa-miR-3646
- hsa-miR-374a-5p
- hsa-miR-374b-5p
- hsa-miR-3924
- hsa-miR-4261
- hsa-miR-429
- hsa-miR-4307
- hsa-miR-4427
- hsa-miR-4447
- hsa-miR-4452
- hsa-miR-4472
- hsa-miR-4477a
- hsa-miR-4635
- hsa-miR-4659a-3p
- hsa-miR-4659b-3p
- hsa-miR-4680-3p
- hsa-miR-4762-3p
- hsa-miR-4763-3p
- hsa-miR-486-3p
- hsa-miR-487b-3p
- hsa-miR-491-5p
- hsa-miR-494-3p
- hsa-miR-5011-5p
- hsa-miR-516a-3p
- hsa-miR-5186
- hsa-miR-5187-3p
- hsa-miR-526b-5p
- hsa-miR-5584-5p
- hsa-miR-578
- hsa-miR-6083
- hsa-miR-624-3p
- hsa-miR-6516-3p
- hsa-miR-6721-5p
- hsa-miR-6742-5p
- hsa-miR-6761-5p
- hsa-miR-6796-5p
- hsa-miR-6875-3p
- hsa-miR-92a-3p
- hsa-miR-935
